Disease: neuronal ceroid lipofuscinosis 6B
Species: Danio rerio
Database: Alliance of Genome Resources disease annotations
Description: A neuronal ceroid lipofuscinosis that is characterized by adult-onset of progressive myoclonus epilepsy, ataxia, loss of motor function, dysarthria, progressive dementia, and progressive cerebral and cerebellar atrophy on brain imaging and has material basis in homozygous or compound heterozygous mutation in the CLN6 gene on chromosome 15q23.
Identifier: DOID:0110730
Synonyms: CEROID LIPOFUSCINOSIS, NEURONAL, 6B (KUFS TYPE); CLN4A; CLN6B; neuronal ceroid lipofuscinosis 4A; neuronal ceroid lipofuscinosis 4A (Kufs type), autosomal recessive; neuronal ceroid lipofuscinosis 4A, autosomal recessive
Parent terms: is a autosomal recessive disease; is a neuronal ceroid lipofuscinosis
Evidence codes: IEA electronic annotation

Associated genes (2):
- cln6a (CLN6 transmembrane ER protein a): implicated via orthology, IEA based on CLN6 (Hsa)
- cln6b (CLN6 transmembrane ER protein b): implicated via orthology, IEA based on CLN6 (Hsa)
